microRNA set: cortical actin cytoskeleton organization (GO:0030866)
Species: Rattus norvegicus
Database: miEAA, GO Annotations indirect mature

microRNAs (2):
- rno-miR-133a-5p
- rno-miR-199a-5p
